acireductone dioxygenase (Ni2+-requiring) activity
Xenopus laevis, Gene Ontology annotations

Catalysis of the reaction: 1,2-dihydroxy-5-(methylthio)pent-1-en-3-one + O2 = 3-(methylthio)propanoate + CO + formate.

Identifier: GO:0010308
Parent terms: is a oxidoreductase activity, acting on single donors with incorporation of molecular oxygen, incorporation of two atoms of oxygen
Aspect: molecular function
Evidence codes: IEA electronic annotation

Genes annotated directly (1):
- adi1.L (acireductone dioxygenase 1 L homeolog): enables, IEA
